# MAFG

Organism: Homo sapiens
Source: miEAA, NPInter mature

microRNAs (31):
- hsa-miR-100-5p
- hsa-miR-130a-3p
- hsa-miR-130b-3p
- hsa-miR-133a-3p
- hsa-miR-133b
- hsa-miR-135a-5p
- hsa-miR-148a-3p
- hsa-miR-148b-3p
- hsa-miR-152-3p
- hsa-miR-204-5p
- hsa-miR-211-5p
- hsa-miR-224-3p
- hsa-miR-301a-3p
- hsa-miR-301b-3p
- hsa-miR-30a-3p
- hsa-miR-30b-3p
- hsa-miR-30c-1-3p
- hsa-miR-30d-3p
- hsa-miR-30e-3p
- hsa-miR-331-3p
- hsa-miR-3666
- hsa-miR-410-3p
- hsa-miR-4295
- hsa-miR-4328
- hsa-miR-454-3p
- hsa-miR-522-3p
- hsa-miR-561-3p
- hsa-miR-708-3p
- hsa-miR-9-3p
- hsa-miR-93-3p
- hsa-miR-942-5p
